Organism: Homo sapiens
Source: Harmonizome dataset DGIdb Drug Targets 2026
Set type: drug
Association: protein-drug associations by data aggregation and curation
Measurement: association by data aggregation

Genes (8):
CLEC2D, GALNT18, CD69, KCNMB1, IL6R, FCGR3A, IL6, HLA-DRB1

Set: TOCILIZUMAB
Link: https://dgidb.org/results?searchType=drug&searchTerms=TOCILIZUMAB
